# cellular response to tumor necrosis factor

Organism: Danio rerio
Source: Gene Ontology annotations
Aspect: biological process
Evidence codes: ISS sequence or structural similarity

Any process that results in a change in state or activity of a cell (in terms of movement, secretion, enzyme production, gene expression, etc.) as a result of a tumor necrosis factor stimulus.

Genes annotated directly (2):
- chuk (component of inhibitor of nuclear factor kappa B kinase complex): involved in, ISS
- smpd4 (sphingomyelin phosphodiesterase 4): involved in, ISS

Further genes annotated to more specific terms (9):
- ikbkb (inhibitor of nuclear factor kappa B kinase subunit beta)
- nsmaf (neutral sphingomyelinase (N-SMase) activation associated factor)
- si:ch211-112c15.8 (si:ch211-112c15.8)
- tnfrsf11a (tumor necrosis factor receptor superfamily, member 11a, NFKB activator)
- tnfrsf18 (tumor necrosis factor receptor superfamily, member 18)
- traf1 (TNF receptor-associated factor 1)
- traf2a (Tnf receptor-associated factor 2a)
- traf2b (Tnf receptor-associated factor 2b)
- txndc17 (thioredoxin domain containing 17)

Identifier: GO:0071356
Synonyms: cellular response to TNF
Parent terms: is a response to tumor necrosis factor; is a cellular response to cytokine stimulus
Child terms with annotated genes: tumor necrosis factor-mediated signaling pathway (10)
